# Usf1 (upstream transcription factor 1) (part 1 of 2)

Organism: Mus musculus
Source: TFLink, small- and large-scale evidence

Targets (5729):
Fbxo25, Snap47, Ube3d, Rpl35, Cpsf1, Alx3, Adam11, Eef1akmt4, Rasgef1b, Dnaja2, Mcm6, Utp20, Supt16, Tspan4, Ddx39b, Sugp2, Trim45, Iqcb1, Ppip5k1, Polr1g, Gmppb, Kifc1, Zfp189, Plb1, Phf8,
Tnfrsf21, Rhog, Ccdc86, Ifit3b, Fyco1, Cyp27a1, Ints6l, Rpia, Cipc, Tubd1, Acat2, Tbc1d24, Rnasel, Dock4, Zbtb10, Sigmar1, Ap2b1, Nlgn2, Kcnj2, Slc8a1, Bicd2, Kdm1b, Pofut2, Zfand3, Lima1,
Zranb3, Snrpb, Rab7, Cgref1, Pheta2, Gpc2, Nme1, Frs3, Cbx7, Hmox2, Dusp18, Ubxn6, Ptpa, Sra1, Psmb10, Nubp2, Angpt1, Pde7a, Dusp2, Praf2, Mkx, Kat5, Gm11175, Spring1, Six4,
Trmt10a, Ccdc181, Zfp408, Pgap4, Hnrnpa1, Mitf, St3gal5, Cbln1, Xpa, Ciao1, Arhgap24, Ccdc57, Plin2, Ap3b1, Eapp, Kif16b, Mau2, Nt5m, Mettl3, Chmp4b, Ftl1, Tnfrsf19, Ece2, Fnip2, Etnk1,
Tle6, Avl9, Psme3ip1, Myl12a, Gpt2, Spin1, Eps8, Alg3, Arhgap26, Zfp617, B9d1, Sh3kbp1, Pgm2l1, Plxnd1, Mcm3ap, Atp5f1a, Degs1, Bach1, Nptn, Parp3, Tulp4, Tnrc6c, Mfap1b, Syt13, Lpgat1,
Odad4, Pi4ka, Trim68, Rufy1, Nup205, Usp10, Nfatc3, Mcph1, Myo1b, Cdc14b, Otud7b, Tceal9, Ulbp1, Ergic3, Hmga2, Crip1, Ube4b, Wdr90, Gsx2, N4bp2l1, Esrp2, Plppr4, Mmp27, Pdhb, Slc35a2,
Msi2, Ccdc9, Ttc17, Clk4, Ccdc117, Tmem120a, Hoxb7, Maf, Tuft1, Zyx, Ctnnbl1, Pgpep1l, Il1rl1, Zbtb40, Lzts2, Tmem47, Prnd, Pygl, Pogk, Pou6f1, Tor1a, Cntd1, Med20, Hoxa3, Clca3a1,
Safb, Rpl14, Krt80, Cbx6, Lyar, Mtrex, Krtap2-22, Ogfod2, Bcl7b, Polg, Neurl4, Akirin1, Krtap10-34, Atad2, Hoxc6, Orc6, P2rx3, Dedd2, Nucleolin, Rbks, Bmp2k, Bhlha15, Pdp1, Timm22, Clec10a,
Sphk2, Hes1, Tubgcp6, Slc35a4, Cep95, Plagl1, Slc26a5, Clec2i, Cdk5rap1, Rcc2, Sec61bl, Mterf3, Elovl6, Dnajc14, Txnrd1, Manf, Psmd3, Tbl1xr1, Wdr26, A730061H03Rik, Plec, Acyp1, Fkbp7, Casp4, Dynlt5,
Rnf220, Foxd1, Prkar1a, Nop10, Lat2, Depdc1a, Bbs5, Vma21, Gmfb, Smad6, Foxm1, Snip1, Tdrd1, Yju2, Mrps2, Gm5148, Dyrk1b, Dyrk1a, Krt14, Zfp428, Ddx51, Fgfr3, Mlx, Rrp7a, Adap1,
Mcm3, Keap1, Usp27x, Cystm1, Cul7, Rap1gds1, Tgfb2, Mt1, Timm21, Pole3, Pank3, Cyrib, Siglec15, Lyzl1, Pigr, Rit1, Zfp747, Dhx36, Pdik1l, Sh3bp5, Ndufv3, Prdm5, Bnipl, Kctd7, Drg2,
Ift20, Rcan3, Ipo4, Pds5b, Mfn2, Spc24, Napepld, Ube2e3, Atg3, Pcx, Surf2, Ywhag, Cbfa2t3, Ctns, Gal3st2, Alg11, Ccdc88c, Klf11, Hps5, Nav1, Kpna4, Timm44, Klhl6, Mrpl18, Tsn,
Cyb5rl, D3Ertd751e, Usp12, Asxl2, Nampt, Ints12, 2310022A10Rik, Lmnb1, Esf1, Ier5, Gadd45a, Cdk11b, Slc2a5, Ccnb1, Hmmr, Kazn, Pspc1, Lix1, Farsa, Mrpl50, Rybp, Slc10a3, Rell1, Irf5, Ano7,
Ube2z, Fam20c, 2010109A12Rik, Map3k4, Stag1, Xtbd1, Rfesd, Mknk2, Lctl, Zscan22, Lman2, Dennd2b, Slc33a2, Art1, Ferry3, Stard7, Gskip, Them4, Slc35b1, Retreg2, Serac1, Gm20715, Zwilch, Ctsb, Nup214,
Zic3, Zswim4, Usp39, Flt3l, Enkur, Tll1, Magt1, Rex1bd, Traf4, Rpl34, Ccdc38, Osgep, Mrpl44, Tcf12, BC024139, Asf1b, Mucl3, Dda1, Dnajc18, Ddx55, Enpp5, Ost4, Nadk, Jak1, Arl8b,
Adipor2, Med17, Unc119, Polrmt, Ndufaf1, Fkbp9, Pih1d1, Or5k8, Wwp1, Birc6, Pik3r2, Prkcd, Gucy2g, Hsbp1, Atg4d, Cox7a2, Vbp1, Prdm10, Mapk1ip1l, Gli2, Ten1, Wbp1, Sh3glb1, Coro2b, Gm3086,
Fam168b, Abl1, Psmd5, Cmss1, Wdr81, Ppp1r13l, Kbtbd3, Parl, Rrp12, Fchsd2, Zfp318, Mrpl45, Clpx, Cfap46, Ppp1r14b, Gtf2e2, Hoxa11, Apol7a, Inpp5b, Kpna3, Rdm1, Msh4, Ly96, Slc22a4, Ppp1r9b,
Dusp14, Tmem220, Sord, Slc19a2, Ss18, Adhfe1, Plk2, Slc38a6, Ssr4, Dst, Dnm1l, Cuedc2, Tubg1, Vldlr, Ift74, Havcr2, Tcp11l2, Lef1, Rasgrf2, Mettl22, Unc13a, Bcas3, Dnmt3l, Kansl1, Anxa5,
Ccnd2, Dok3, Ndst2, Frmd4b, Cmip, Fndc3b, Cep41, Bap1, Vcp, Gramd4, Racgap1, Slc16a6, Bbs4, Lonp2, Aco1, Stradb, Mydgf, Rasgrp3, Zdhhc24, Pip5k1c, Gstcd, Ppp2r1b, Mecr, Eme1, Dctn4,
Zfp36l2, Rmnd5b, Spg11, Sgip1, Ndufs5, Txn2, Csnk1a1, Slc25a27, Gap43, Stk4, Hdac4, Mtrr, Tmem147, Aacs, Psenen, Prg3, Gm5475, Rsph3a, Rnf38, Srgn, Aldh4a1, Ccdc71, Aldoa, Ncald, Gemin7,
Efna3, Pip5k1a, Lck, Camk1, Rab13, Btbd8, Cbarp, Ciao3, BC029722, Tbc1d17, Gm10782, Prrg4, Oser1, Asic1, Sulf2, Golga2, Ndor1, Prpf3, Znfx1, Gemin8, Megf6, Gin1, Polr2h, Haus6, Nras,
Ces2c, Nol12, Rnf44, Scpep1, Hmbox1, Slc41a3, Asb1, Itch, Anp32e, Nab2, Foxred2, Trim46, Slc25a22, Trpm7, Ing4, Zc3h15, Tmem132c, Dusp8, Neu1, Zfp758, Prpf4b, Pcid2, Cops7b, Dlx2, Rps27a,
Ndufv1, Tbc1d5, Ddb1, Mia2, Tac1, Gosr1, Kif19a, Tmem60, Dph5, Spred2, Snx18, Iffo1, Uchl4, Gipc1, Nav2, Cyb5r2, Rpl30, Hinfp, Arhgef2, Tmem132b, Dnajc5, Speg, Wsb1, Kmt5a, Prodh,
Tmem266, Tmem52, Scg2, St6galnac3, Rab11fip1, Tollip, Zbtb1, Junb, Nup188, Ppp5c, Rufy3, Mtnr1a, Ints5, Golt1a, Selenok, Mrpl43, Washc1, Nrtn, Bcl2l11, Wiz, Ift122, Gfm2, Lin52, Bet1, Gpm6b,
Anapc13, Polr2g, Mrpl36, Lamtor4, Spty2d1, Dtx3l, Exosc7, Eif4g1, Impact, Aph1a, Ibtk, Gins1, Zrsr2, Wapl, Rab8a, Capstert, Cdk6, Pigo, Mterf4, Olr1, Meiob, Tdrd3, Shld1, Etl4, Ptrhd1,
Lactb2, Adck1, Eif4e, Diaph1, Bnip3, Osbp2, Ctif, Uhrf1, Prr3, P3h4, Znhit6, Mcm10, Lpcat1, Dpm3, Ankrd16, Sardh, Rnf181, Hoxa6, Pikfyve, Ercc3, Stk38, Apbb3, Spns1, Uchl3, Dffb,
Smc3, Zfp512, Nfasc, Sypl1, Ppp1r3c, Rnmt, Patz1, Fscn1, Klc1, Ppp2cb, Cul4b, Rubcn, Septin11, Mtarc2, Tcn2, Mrpl12, Atp6ap1, Psmd12, Prrg2, Kdg4, Fads6, Gtf2f2, Tppp, Lmtk3, Bcl6,
Dnajc1, Tapt1, Snn, Mtx1, BC024978, Pnisr, Ubr4, Naa30, Fbxo34, Sppl3, Patl2, Akap10, Anxa6, Suds3, Esco2, Spata31d1b, Fam241b, Helq, Mast3, Ppp1r9a, Strada, 4933430I17Rik, Ppm1a, Nme2, Trim44,
Zfp263, D6Ertd527e, Hnf4a, Nceh1, Hsf5, Gtf2h2, Mrpl9, Nars1, Rbpj, Arhgap1, Yae1d1, Zfp358, Slc39a11, Eif2s3x, Orai2, Adh1, Nme6, Bsg, Eef2, Limk2, Art5, Cisd1, Ogfrl1, Sf3b2, Rbbp7,
Rbm20, Slc31a2, Coq9, Golga7b, Themis3, Tcl1, Terb2, Kcns3, Hmcn2, Pgpep1, Atp2c2, Spaca4, Epb41, Slc4a7, Zfp30, Ca5a, Rps6ka5, Serbp1, Tmem203, Cpeb2, Clcn5, Vps41, Apobec3, Nsd3, Ddt,
Fbxl12, Dlg1, Fam91a1, Fblim1, Plscr2, Tmem59, Lrrc24, Usp16, Rnf17, Blnk, Zfp738, Fmr1, Fastkd5, Rab31, Ppan, Pold3, Tma16, Tafa5, Exoc1, Ptp4a2, S100a11, Kif15, Unc93b1, Shfl, Lrrc51,
Rragd, Stam, Tent5d, Sec16b, Plekhm1, Uqcc4, Syngr1, Micall1, Clint1, Anapc10, Hebp1, Rnf122, Tsr2, Klhl22, Ccdc167, Ufl1, Klhl30, Tmem108, Uty, Rpl22, Hhipl1, Mus81, Idh2, Obi1, Asap1,
Sec11c, Dazap1, Ticam1, Rhebl1, Hoxd10, Nmnat1, Traj35, Ppp2r3d, Dgat2, Natd1, Ramac, Cdc7, Alkbh7, Fam162a, Arrdc1, Glb1l, Mrpl41, Serpinb9, Hoxc10, Mnd1, Idh3a, Dnajc2, Adam15, Smarcad1, Pdxk,
Prdm4, Mrps16, Usp36, Lipt2, Nptx2, Mst1, Ckap5, Dennd4b, Mterf2, Dpagt1, Gramd1a, Plekha6, Nkx3-1, Pik3ip1, Ampd3, Ncoa2, Mertk, Ace, Cers1, Supt3, Prelid1, Nudt3, Srp68, Tyms, Notch4,
Mzt2, En1, Mrpl40, Psmb3, Usp4, Hoga1, Mrpl48, Exoc4, Slc39a6, Tmem132a, Zfp623, Dusp23, Tmbim1, Nfkbil1, Smim33, Slc7a5, Zfr, Wdr5, Pvalb, Tmbim6, Mtmr9, Gad1, Mapk8, Ttc13, Slc25a44,
Slc9d1, Enox2, Dyrk3, Scamp4, Tmem161a, Dnai2, Eaf2, Rassf5, Gsr, Mbtd1, Rab34, Pdcl2, Frg2f1, Ak8, Synj1, S1pr2, Vangl1, Atmin, Lamtor3, Adat3, Osbpl7, Usp40, Orc4, Fryl, Stk16,
Lzic, Mtfp1, Klhdc8a, Ubald1, Psmf1, Nrros, Zeb2, Atp5po, Thtpa, Esyt2, Herpud1, Pla2g2c, Zfp367, Parn, Bahcc1, Lig3, Esrra, Zfp507, Egr1, Foxred1, Gata5, Prxl2a, F2r, Gtf3c6, Kiss1,
Ostc, C730034F03Rik, Mppe1, Ip6k1, H2az1, Trmt1, Zfp513, Slc30a5, Tmem97, Ndufs6, Itpk1, Nadsyn1, Mrtfa, Tifa, Pycr1, Thrsp, Nup153, Tpst2, Nif3l1, Smpd3, B4galt2, Tzmp1, Dis3l2, Met, Cbx8,
Epg5, Entpd1, Ap1g1, Map2k6, Fars2, Cfap58, Hint3, Cst7, Armcx1, Ostf1, Sgsm1, Scfd2, Pes1, Pyurf, Arhgap30, Ppargc1a, Srpk1, Bend3, Med24, Pcbp4, Ier5l, Cntrl, Rabgap1l, Cog2, Socs5,
Ctbp2, Chic1, Ski, Zfp94, Fgfr2, Trappc8, Ppp1r13b, Pam16, Dcaf10, Usp30, Tmem68, Fkbp14, Acox1, Map4, Xkr9, Rsph4a, Vav2, Dnm1, Ywhaq, Tmem44, Sel1l, Ap4m1, Mipol1, Dtx1, Tpp1,
Zgpat, Mgrn1, Tex30, Gnl1, Vps37b, Tmed5, Ints6, Tnpo2, Lipt1, Map3k1, Pxn, Vcf2, Ptpn6, Styxl1, Hdac11, Mad1l1, Srpra, Larp1, Med13l, Prcp, 2210016L21Rik, Nubpl, Cfap52, Prmt3, Reep5,
Sash1, Psmd7, Ankrd24, Mif, Hypk, Hif1a, Coq8a, Crocc, Gtf2h1, Anks3, Senp2, Dimt1, Ddx24, Snx16, Pcm1, Cyp2j6, Pold1, Rab5if, Diaph3, Zfp622, Syngr4, Ube2s, Yap1, Cstf2t, Daam1,
Irak2, Acly, Vrk2, Adam8, Ncoa5, Mutyh, Fis1, Bloc1s1, Swsap1, Cnih1, Prdx4, Zbtb25, 9130213A22Rik, Fam50a, Mideas, Slc66a1, Ptpn23, Ppp4c, Rnf145, Sp100, Gpr137c, Tbl3, Fut8, Manba, Phactr4,
Sack1g, Foxn3, Rai1, Myo1c, Aldh1l1, Gnao1, Dnajb5, Stag3, Prkab1, Cat, Rhobtb1, Smad3, Thoc3, Xrcc6, Foxk2, Nr1h3, Hps6, Rps6ka2, Sgk1, Dync1i2, Espn, Snx12, Sgsm2, Lgals3bp, Mavs,
Gm3625, Zfp994, Smurf1, Zfp64, Metap1, Tceal7, Dcxr, Scmh1, Prss36, Plin4, Oxnad1, Ninj2, Gas2l3, Atg4b, Ak9, Csf2rb, Cd72, Mettl13, Mrps18b, Ap1s2, Akap11, Thumpd2, Agpat1, Maco1, Exd2,
Zc3h13, Rsph3b, Cnot7, Ctu2, Tmem242, Coa4, Rab5a, Dhx33, Drc7, Dnajc8, Enah, Golga5, Tdrd9, Eif2ak4, Hscb, Slc17a2, Sctr, Ica1, Bmal1, Ptpn2, Ewsr1, Odad3, Arl10, Hoxc4, Vgll4,
Efemp2, Dcaf8, Edc4, Nup43, Nuf2, Anapc15, Mpc1, Morf4l1, Gm20532, Ybx1, Dcph1, Clcn3, Oas2, Atf5, Psmc2, Irs2, Cimap2, Aldh18a1, Zfp455, Fn1, Ubl7, Rps23rg1, Or12j3, Arf2, Mkrn3,
Atp13a2, Bbs7, Icam1, Klhdc4, Ppp2r5e, Grb7, Fastkd1, Aasdhppt, Cenpc1, Hirip3, Fam219a, Fbp2, Zbtb21, Gpalpp1, Cnih4, Fbxo10, Tor1aip2, Ftsj1, Ercc2, Rhoa, Paxbp1, Syn3, Hacd2, Slc25a45, Glipr1,
Gtf2a2, Atp2a2, Rundc3a, Ears2, Sqstm1, Dusp5, Calm1, Psmg1, Stxbp2, Slc39a3, Plxnc1, Itpr3, Tph1, Btg1, Cpne8, Lgals8, Ddx27, Cers2, Msmb, Catip, Gtf2a1, Abca3, Tax1bp1, Apex1, Gdi2,
Lrrc73, Lipn, Ddx39a, Cln8, Igsf5, Kctd2, Trmt2a, Men1, Ahrr, Rps6ka4, Fgfrl1, Fxr2, Mroh1, Nrip3, Or1e1, Uqcc5, Msl2, Gphn, Mafb, Smyd4, Coxfa4l3, Gm10797, Slc39a7, Nt5c2, Tanc2,
Ctps1, Rab22a, Rec114, Fam98c, Slain2, Emsy, Mcfd2, Birc2, Tmem127, Bex4, Hsp90b1, Klf4, Mad2l1, Borcs6, Ift172, Zpbp2, Ist1, Ipo7, Atg4c, Megf9, Son, Desi2, Trim7, Cycs, Ap3d1,
Fem1b, Soat1, Eif3a, Faim, Limch1, Timm13, Mrpl3, Sgtb, Scaf4, Zfp821, Il6, Scarb1, Trappc2b, Odf2l, Lmna, Hoxc12, Rita1, Alyref2, Hnrnpd, Hmgn1, Fubp3, Isoc2b, Eif2b3, Bloc1s3, Gmeb1,
Hsd17b7, Bcap29, Phf12, Prkar2b, Ddx3x, Tpr, Rcl1, Neb, 2410002F23Rik, Cul4a, Sec61a2, Cyp51, Rcbtb1, Itprid2, Ttc7, Aurkb, Ddx23, Rtn2, Slc51a, Zfp672, Rer1, Wbp2, Cep164, Ttbk2, Cdc6,
Zdhhc16, Fosl2, Uggt1, Slc25a14, Zfp609, Cfap298, Zfp771, Pdss1, Swap70, Vps4b, Zfp788, Exosc5, Clk2, Smc6, Kat6a, Fahd2a, Hoxa1, Hnrnpdl, Ints14, Ffar2, Sfxn1, Lhfpl2, Ralb, Ass1, Spry1,
Chmp2b, Sun2, Cfh, P2ry10b, Cd74, Capn10, Fanca, Ccdc12, Ctbp1, Dennd6a, Nipal1, Or9s15, Hoxb5, Taf12, Prr13, Tubb5, Commd2, Ceacam10, Fbxl3, Ltn1, Cnppd1, Upk3bl, Bhlhe40, Fam111a, Cmtr1,
Strbp, Maff, Rptor, Zfp287, Abhd14b, Oscp1, Nup54, Cdc42ep3, Arrb2, Pip4p1, Sae1, Sash3, Apln, Ufd1, Mbd2, Xirp1, Mvb12a, Pbld1, Mgme1, Amn, Etnk2, Radx, Rbbp4, Nudcd2, Shisa2,
Ankrd37, Eps15l1, Rapgef2, Tex14, Ythdf1, Cd63, Chek1, Rad51c, Gp1ba, Mettl9, Zswim8, Itgb1bp1, Mtss2, Ccnt2, Txndc5, Ralgapb, Apoa5, B230217C12Rik, Map4k3, Micos13, Slc12a6, Kdm8, Eif3h, Ccdc6, Tufm,
Zfp790, Nfil3, Ntng2, Slc43a2, Meig1, Nolc1, Clk3, Ap1g2, Dnpep, Insr, Arhgap23, Eif4enif1, Bpnt2, Cfap57, Snap91, Card14, Cyb5a, Gm9903, Rps19bp1, Nr5a2, Wdr76, Cdk17, Wdr43, Mrpl39, Zfp523,
Itga2b, Sfpq, Gk, Rhot1, Acad10, Nfatc2ip, Lonrf1, Rragb, Tspan14, Cfap184, Hspd1, Mitd1, Afdn, Nap1l4, Rpl10a, Nubp1, Tas1r1, Sorl1, Fbh1, Gngt2, Dgat1, Cyb5r4, Gm14401, Sh3bgrl2, Pxmp4,
Elk1, Nfix, Elmo2, Septin14, Eif3e, Vps8, Kctd20, Cdc37l1, Smap2, Tmem169, Tnnt3, Rhoq, Gsta3, Phf7, Chfr, Gpx1, Sema4d, Elp2, Idh1, Hnrnpl, S100a5, Dhrs7c, Gm20517, Boll, Vpreb1a,
Abcc2, Gpr19, Cabp1, Irak4, Creb3, Trpm8, Phf20, Eif5a, Dffa, Entpd5, Ddx19a, Nrsn1, Tomm20, B3galt6, Idua, Nr6a1, Tlk2, Tmem109, Dbil5, Invs, Pkig, Slc52a3, Slc25a26, Rpusd2, Flcn,
Atp6v1f, Stac3, Top1, Pcgf5, Rnd2, Thumpd3, Poglut1, Aida, Dclk2, Unc13b, Dennd10, Pop5, Tanc1, Cbs, Abca7, Tsc22d2, Cd6, Smim26, Triobp, Dgkz, Ticam2, Mms19, Mxd4, Elac2, Zfp516,
Yipf2, Zmym6, Dpy19l1, Ralbp1, Rab21, Atp5mg, Septin9, Wfdc3, Pick1, Saraf, Megf11, C2, Chkb, Gprin3, Ago3, Polr2a, Nap1l5, Calm3, Klhl40, Pebp1, Irs3, Mnat1, Stt3b, Rae1, Fcgbp,
Rreb1, Gpkow, Uck1, Pcgf6, Acsf2, Ca14, Sult2b1, Pelp1, Mpz, Nrbf2, Eif3d, Trpm5, Fads1, Morf4l2, Cachd1, Glrx3, Agpat4, C1qc, Pacs2, Dcaf11, Adam33, Cpxm1, Ppp4r2, Gas2, Ildr2,
Pnrc1, Git2, Rnf141, Tmem240, Tmem102, Taf1, Zc3hav1l, Yars1, Snx2, Trmt6, Fam114a2, Ca6, Fgd6, Lipe, Minar1, Hmgcl, Acbd7, Gcn1, Cyp4f13, Fkbp6, Rpl5, Plekhg3, Metap2, Cttnbp2, Wbp4,
Trp53inp1, Noxa1, Taco1, Cdc25c, Thg1l, Icam5, Spag5, S100a14, Wasl, Zbtb5, Zfyve1, Ms4a1, Prps1l3, Ccnk, Ercc6l, Otud1, Ss18l2, Relb, Elovl1, Stx6, Rps28, Slc5a1, Eif3m, Rpp38, Arglu1,
Tmem131, Lmln, Naa12, Gata1, Ebna1bp2, Hexd, Msh2, Ggta1, Ubxn11, Map2k5, Plekhg5, Mxd3, Rnf123, Zbtb8os, 6030469F06Rik, Igsf9, Vps33a, Tbl2, Gpatch3, Bpifb4, Nmral1, Rps15, Rrp1b, Zfpl1, Tefm,
Gm26620, Rpl23a, Jak3, Marchf8, Nhp2, Bcl2, Tmc6, Trim11, Zfp809, Rnf19b, App, Igbp1, Apcs, Usf2, Rnf212, Zbtb46, Ache, H2az2, Wdr4, Lemd1, Mcmbp, Phc3, Srrd, Acat1, Etf1,
Mrpl37, Mrps18c, Flvcr2, Zfp90, Tmem50b, Pusl1, Ube2v1, Golga7, Spidr, Nosip, Ttpa, Sat1, Src, Nhlrc3, Slc33a1, Cmc2, C4b, Srsf4, Asic3, Ccn6, Alkbh2, Mfap3, Plod3, Scarb2, Fbln1,
Comtd1, Abhd2, Meiosin, Fastkd3, Gm29427, Col7a1, Psen1, Plppr2, Myh7b, Emid1, Kcnd1, Secisbp2l, Manbal, Mtch2, Gapdh, Atg12, Rce1, Ccdc88b, Epm2a, Tsc22d3, Elovl3, Spns2, Gnpat, Fam98a, Pdss2,
Bcat2, Golga3, Nfic, Mcrip1, Dnaaf19, Ppib, Tmem140, Ppcs, Wbp1l, Rcor2, Tbk1, Ppp4r3b, Bnip1, Rnf126, Arpc2, Ccne2, Sntb1, Neurod1, Mmut, Nfe2l2, Pfkp, Chrm4, Rbm43, Wdr25, Tra2a,
Impdh2, Pigyl, Rbx1, Cxxc1, Fbxo5, Tnrc18, Uros, Slc12a8, Fth1, Miip, Sort1, Fzd7, Gnb3, Dtd2, Stx12, Mff, Mrpl27, Shoc1, Rsu1, Brdt, Rbm17, Lnpk, Galk1, Specc1l, E2f8,
Kdm6a, Gm43552, Vezt, Vegfb, Mycbpap, Grhl1, Mrps12, Ttpal, Zfp106, Kazald1, Pim2, Kdm5a, Cyth3, Dhx32, Banf1, Ugp2, Ggt1, Irf8, Hspbp1, Wdr1, Niban2, Pigl, Elmod2, Krt16, Cul3,
Fam163a, Ddit3, Vrtn, Cfap20, Hnrnph2, Abcf1, Clec16a, Slc35b3, Tpd52, Scap, Mars1, Ms4a10, Plcxd2, Flrt2, Kxd1, Snrpd3, Katnbl1, Sec61a1, Bid, Tada1, Vcpip1, Cnpy2, Piezo2, Itpkb, Mc1r,
Bcorl1, Rab3d, Sft2d1, Tmem151a, Hdlbp, Atosa, Golt1b, Dhps, Sec62, Slc4a2, Tasp1, Ppm1d, Pcolce, Akr1b1, Hoxa7, Cplx3, Cd2bp2, Tent2, Drd2, Abcc5, Net1, Uqcc3, Cstb, Ube3c, Rragc,
Rdh5, Rbm12, Ranbp1, Mphosph8, Ythdf3, Zfp219, Fem1a, Rpl13a, Pdf, Ccdc162, Gabbr1, Setd3, Pi4k2a, Spaca7, Lao1, Mul1, Ell, Zfp948, Mrpl2, 1700010I14Rik, Pspn, Peli3, Itpr1, Nle1, Poln,
Plbd2, Samm50, Arpp19, Slc52a2, Fam32a, Wdr70, Taf4, Rab18, Zfp800, Nopchap1, Trappc6b, Glmn, Sgsh, Lyst, Tmem65, Pet100, Ide, Srpk2, Fau, Prpf19, Rbm6, Klf10, Slc16a3, Zfpm1, Hid1,
Slc45a4, Man1a2, Tmem217b, Podxl2, 9530068E07Rik, Nsmce2, Il3ra, Slc49a4, Ncbp2as2, Rmnd5a, Cd22, Zfp871, Zfp46, Tpmt, Vps26a, Cryaa, Tlcd2, Mid1ip1, Stpg2, Zfp692, Lpin3, Rpsa, Gpank1, Hemk1, Tfap4,
Leprotl1, Tnnt2, Vwa2, Poglut2, Sema4b, Nop16, Zcchc7, Tmprss6, Ppp2ca, Nol11, Tcta, Dnttip2, Mdh1b, Atp1b2, Lyrm7, Ptdss2, Tubg2, Jmjd6, Zbtb7b, Zranb1, Ccdc191, Pakap, Arhgdia, Akirin2, Rps5,
Cenpa, Cdk18, Etv1, Pyroxd1, Rrbp1, Tsr3, Adgra3, Mei1, Cpeb3, Phpt1, Fzd1, Naa15, Coro1a, Bcl2l15, Dhrs7b, Tom1, Pepd, Ak4, Kcnh4, Il9r, Zfp268, Khdc4, Ecd, Pemt, Btbd10,
Kank2, Arhgap33, Syncrip, Sirt2, Sde2, Cers3, Ptms, Glp2r, Pacs1, Pnkp, Pcgf2, Hagh, Erap1, Smndc1, Adrm1, Plpp2, Pigv, Maml3, Lmbrd1, Tnfaip1, Ogdhl, Senp8, Ypel5, Zfp459, Dolk,
Zswim9, Sptssa, Aldh1l2, Nrxn1, Dcaf7, Depdc7, Eif1ad, Ino80e, Slc25a29, Tor3a, Creld1, Ubac1, Xrn2, Trmt61a, Fkbp5, Reps2, Septin2, Cog5, Isca1, Prr5, Atp6ap2, Zfp777, Tmf1, Ubn1, Orai3,
Znrf1, Get3, Il4i1, Slc38a1, AI854703, Stom, Esyt1, Pcnx4, Fam149b, Aatf, Gar1, Snai1, Atn1, Gm42688, Garin5a, Gm28539, Ywhae, Slc26a11, Rhbdd2, Pdrg1, Slco4c1, Prr15, Bod1l, Jph1, Cwc25,
Fpgs, Ddias, Wdfy1, Tfeb, Myh14, Zfp146, Abl2, Mast2, Txnl4a, Pcyt1a, Coro1c, Nipa2, Urgcp, Mrpl20, Or10j5, Tmem52b, Arnt, Wfikkn2, Usp53, Pole, Spata16, Ccdc61, Cela2a, Tm6sf1, Chtop,
Stub1, Traf6, Coq8b, Rai14, Dsn1, Smtnl2, Peak1, Pdia4, Xkr6, Hacd1, Stk11, C1rb, Mapk7, Ajm1, Ccar1, Slc39a13, Urb1, Sf3b1, Pycr2, Zfp942, Trp53, Tmem144, Dnajb13, Pex3, Peli1,
Syt6, Ercc1, Rnf41, Prkd2, Utp15, Mvd, Shb, Tspyl1, Dcaf17, Acbd6, Zbtb7c, Kif3c, Cdk20, Tmeff1, Ggt6, Rsl24d1, Cracr2a, Nr0b2, Hexb, Tnfrsf9, Zfp607b, Fgfbp3, Cmtr2, Tomm34, Fcer1a,
Htra2, Ston2, Brix1, Mea1, Pdlim2, Asph, Btbd7, Uba1, Rabep1, Zfp27, Akr1c14, Kdm4c, Adamtsl2, Vamp2, Spag4, Coro2a, Mrps23, Zfp248, Acsbg1, Mpp4, Slc24a1, Unk, Gpat2, Rbsn, Egr2,
Bmf, Kctd14, Chid1, Cd276, Msto1, Ggnbp1, Tesmin, Cacybp, Pbld2, Igsf9b, Mettl1, Atp1b1, Ceacam1, Barhl1, Pik3c3, Tmem175, Gbx2, Cdc34, Snap29, Polr3g, Eif3b, Rnf227, Plat, Il2rb, Odad1,
Arid1a, Mtrf1l, Pld6, Gm9776, Arid5b, Dnaaf10, Crybg1, Gdf9, Igf2bp3, Kctd21, Acad12, Fam178b, A630001G21Rik, Prr5l, Zxdc, Wnt9a, Adnp, Fgd3, Dtwd1, Aars1, Ctsl, Khdrbs1, 2610318N02Rik, Rcan1, Cops2,
Hnrnpm, Dnajb9, Gramd2b, Morc2b, Ptges2, Dlec1, Rab3gap2, Snrpa, Nsd1, Mycbp, Adgrf2, Arpc5, Qtgal, Zzz3, Rgl2, Golim4, Wdr7, Tmem87b, Eif4ebp2, Ripk3, Mrps30, S100a4, Bscl2, Gpr137b, Mxi1,
Per1, Nr1d2, Ttc39b, Snx15, Selenow, Trmt1l, Rpl3, Pbrm1, Klhl32, Atp8b2, Nagk, Sphk1, Zfp593, Renbp, Slc5a6, Hepacam2, Sar1b, Zfp566, F8, Hoxc5, Gstm5, Zbed3, Psmd9, Ttc21a, Mical2,
Ube2n, Fcho1, Ccdc107, Gatm, Cdip1, Marf1, Sptlc2, Mtch1, Acvr1b, Mrpl49, Ric1, Fshr, Fam76a, Tmem256, Emc10, Tln1, Tbrg4, Ube2j2, Plekhh3, Sephs2, Gm28036, Pprc1, Mnt, Plekha7, Map3k12,
Spryd4, Chd6, Map4k1, Riox2, Exo5, Stx5a, Sptbn1, Prdx1, Lifr, Ptbp1, Grin1, Rfxank, Hs1bp3, Ercc8, Isy1, Eif4h, Cdan1, Nol4l, Papola, Smim1, Oat, Pno1, Sptb, Xpot, Zbtb26,
Asb18, Pxmp2, Trappc10, Ddx18, Phc2, Gm20449, Rnft2, Rbm18, Tpm2, Cnksr3, Cc2d1b, Zfyve28, Cpm, Ciz1, Nup50, Nudt9, Pccb, Nudt6, Uchl1, Tcam1, Spp1, Uap1l1, Rigi, Tmem273, Wdr12,
Rplp1, Trpv3, Wdr37, Rsad2, Mtmr12, Coro1b, Arhgdib, Dlgap1, Bmi1, Nfia, Usp2, Vapa, Tmem205, Ing5, Gdpd1, Taf7l, Anks1, Kdm1a, Arfgef3, Mlec, Samhd1, Matr3, Tdg, Vti1b, Camsap2,
Dhx40, Slc16a13, Dhrs3, Fkbp1a, Hexa, Mtdh, Mgll, Spindoc, Apold1, Iftap, Asphd1, Zscan2, BC025920, Gcat, Blm, Rsrp1, Ankra2, Fig4, Rrn3, Hps3, Eml2, Nck1, Kdm3a, Klhdc3, Sc5d,
Appl2, Ccdc163, Ccdc87, Tuba4a, Trim55, Tmem230, Paxip1, Slc25a25, Ezr, Ripor2, Zfp532, Tut1, Mical1, Brca1, Cage1, Hmgxb3, Sap30, Snx17, Pigz, Krt86, Pwwp2a, Mrm1, St6galnac1, Zdhhc13, Gng7,
Dcun1d3, Kcna7, Hnrnpk, Ttc3, Dbf4, D1Pas1, Ntpcr, Cks2, Cgas, Inpp5a, Ppp1r14d, Cenpo, Nom1, Opn3, Bcl2a1a, Ehd4, Ginm1, Cdc25b, Hgf, Zfp292, Mov10l1, 3300002I08Rik, Trim16, Clba1, Phb1,
Zc3h4, Zfp41, Mplkip, Rab4b, Hat1, Rpl18, Slc38a2, Serpinb8, Cxcl16, Gata4, Chaf1a, Ca9, Arl6ip4, Nup58, St6galnac4, Mlycd, Vdac1, Sox12, Pcyox1, Xpo7, Commd6, Tsc22d1, Itpkc, Zc3h11a, Map10,
Zfp764l1, Plac8, Lrpprc, Crebrf, Sap30bp, Smdt1, Actg1, Slc25a13, Tssk6, Tmem275, Gpn2, Tmc5, Slc25a46, Bivm, Wdr38, Lig1, Dnajc25, Cpne1, Npl, Dcp2, Ublcp1, S100pbp, Gins4, Atxn2, Clpb,
Cisd2, Nsa2, Pgam1, Rcc1, Rab10, Ltv1, Smpd1, Gabarap, Selenoh, Diaph2, Man2c1, Ahcyl2, Zscan25, Nol8, Sec13, Yaf2, Tasl2, Nmd3, Bcl11a, Ipp, Mfsd2b, Ero1b, Sf3a3, Paics, Ube2q1,
Hdac10, Itih4, Vps28, Tfpi, Lrrc31, Rnf13, Mttp, Gnai3, Mapk12, Hoxc13, Oxsm, Tial1, Krcc1, Fus, Atg2b, Mpnd, H2bc7, Npr1, Ugt1a6b, Kif11, Sypl2, Cfap97d1, Rasal2, Dolpp1, Esco1,
Cldn3, Znhit1, Tyrobp, Angpt2, Rabl3, Rogdi, Sh2d5, Jade3, Rnaseh2a, Slc66a3, Syap1, Naa40, Slc38a12, Suclg1, Slc12a7, Habp2, Synm, Vps39, Hemk2, Fancb, 1810024B03Rik, Qrich1, Phf13, Msmo1, Rnft1,
Zfp407, Tmcc1, Igf1r, Id3, Muc4, Braf, Nup210, Slc6a16, Stat6, Shmt1, Dusp7, Mapk6, Dnaaf1, Tmem184c, Rbm25, Ap3s2, Kat2a, Kyat1, Pdia3, Tmem143, Ak1, Pnpo, Tbc1d22b, Rab17, Crat,
Ecsit, Ints8, Kifc5b, Klf15, Fam216a, Arl8a, Chm, Kctd15, Cops8, Abce1, Clpp, Ptpn3, Rnf166, Zfand2a, Gigyf2, Sbno1, Patl1, Ttc9c, Pex12, Hspa4, Vars1, Fggy, Spaca6, Gle1, Oxtr,
Trnp1, Atxn3, Mettl8, Hes6, Ip6k3, Gm20695, Garin1a, Arhgef10l, Mid1, Crx, Zfp267, Kctd9, Vcf1, Grina, Mapre3, Tenm3, Akr1c19, Mcc, Ccnl1, Suco, Klhdc8b, Tent5b, Cfap97d2, Atg14, Ppp3r1,
Glo1, Asb15, Nsf, D8Ertd738e, Trib1, Slc12a2, Akap12, Tmem19, Il1rap, Bpifb5, Naglu, Iars2, Pgrmc2, Ddost, Smad7, Usp8, Commd8, Crlf3, Zdhhc3, Pafah2, Tmem201, Cnnm2, Ammecr1l, Tprg1l, Recql5,
Ppox, Spry2, Edem1, Zc3h12a, Etfdh, Top1mt, Ptcd3, Snd1, Rpl9, Pdcd2, Rpl28, Osbp, Khsrp, Rbm27, Prkcz, Rnf103, Ap3m1, Cfl2, Dhx34, Slc60a2a, Sass6, Naa38, Sycp3, Ccdc59, Lrrc66,
Bcas1, B4galt3, Ro60, Pdpr, Adcy7, Tmem101, Smg1, Scand1, Dtx2, Pex10, Elf1, Rnh1, Cplane2, Atp2b1, Naf1, Srr, Drap1, Utp14b, Ccdc47, Erp29, Lats2, Stk11ip, Slc39a14, Plbd1, Bmpr1b,
Nlk, 1700109H08Rik, Lyz1, Mcee, Uba3, Trim28, Wdr83os, Mccc2, Pnkd, Ak5, Ankhd1, Dph7, Inpp4a, Dnaaf11, Mxd1, Naxd, Pdgfa, Pkn1, Rps29, Tex2, Camk2g, Cyth1, Rara, Coq4, Klhl7,
Trip6, Psmc5, Psmb6, Sipa1l3, Chd2, Eef2k, Trak2, Radil, Ngef, Abca1, Spata20, Atm, Atp7a, Asns, Dock10, Kdm5b, 4930564D02Rik, Stx16, D5Ertd579e, Slc26a1, Sox8, Pltp, Nop2, Lgals12, Pla2g12a,
Ints10, Als2, Sdad1, Csrp2, Myom3, Zfp9, Supt7l, Ddx42, Max, Asb2, G3bp1, Ipo13, Gnas, Pbxip1, Naif1, Usp1, Pgap2, Prorp, Srebf2, Srm, Espl1, Zdhhc19, Fam78b, Rbm14, Rbpms,
Pdcd2l, Atraid, Pcna, Ppat, Crybg2, Myom2, Wrap53, Pex19, Pop1, Wdtc1, Chchd3, Bex3, Sec23ip, Ncor2, Kri1, Tsr1, Pten, Osbpl1a, Mrpl23, Rnf213, Abhd14a, Zfp280d, Klhl24, Ppfibp1, Abi1,
Ythdf2, Ddx11, Ivns1abp, Apaf1, Gsto1, Ccdc18, Ldha, Irag1, Cltc, Bcs1l, Taf3, Usp49, Ndel1, Katnal2, Atad3a, Syt5, Aldh3a2, Jade1, Mbnl3, Gipc2, Dennd3, Dock11, E2f7, Midn, Rbm38,
Dpf1, Wdr59, Msn, Ctdp1, Tom1l2, Armh3, Ifi30, Nphp3, Irs4, Afg2a, Abhd11, Ccn1, Bax, Atp4a, Anp32b, Trir, Ktn1, Wsb2, Slc18a2, Lgals2, Fdxr, Mfsd11, Eif4g3, Il4, Ninl
